Organism: Gallus gallus
Source: miEAA, miRBase Seed family mature

microRNAs (1):
- gga-miR-1664-5p

microRNA set: CAGACAG
